Relations of Homo sapiens LSP1 in curated interaction databases, through Pathway Commons

LSP1 interacts with ACTB (IntAct/BioGRID) [PMID 28514442]; ACTBL2 (IntAct/BioGRID) [PMID 28514442, 33961781]; ACTG1 (HPRD) [PMID 10925289]; BAG3 (BioGRID) [PMID 23824909]; BMPR2 (HPRD) [PMID 15188402]; BTRC (IntAct/BioGRID) [PMID 28514442, 33961781]; CAPN2 (IntAct/BioGRID) [PMID 28514442, 33961781]; CD209 (BioGRID) [PMID 24867235]; CFTR (IntAct) [PMID 35156780]; ERC2 (BioGRID) [PMID 15090600]; FAM120B (BioGRID) [PMID 33961781]; FBXW11 (IntAct/BioGRID) [PMID 28514442, 33961781]; FMNL1 (BioGRID) [PMID 23182705]; GREB1 (IntAct/BioGRID) [PMID 25640309]; GSN (IntAct/BioGRID) [PMID 28514442, 33961781]; HDAC6 (BioGRID) [PMID 30009671]; HMGCLL1 (BioGRID) [PMID 33961781]; IL24 (IntAct/BioGRID) [PMID 25640309]; KLK10 (BioGRID) [PMID 33961781]; KLK6 (IntAct/BioGRID) [PMID 25640309]; KSR1 (BioGRID) [PMID 15090600]; LIMA1 (IntAct/BioGRID) [PMID 28514442]; LYPD3 (IntAct/BioGRID) [PMID 25640309]; MAP2K1 (BioGRID) [PMID 15090600]; MAPKAPK2 (BioGRID/HPRD) [PMID 8995217].
LSP1 interacts with MAX (BIND) [PMID 12808131]; MYC (BIND) [PMID 12808131]; MYO1B (IntAct/BioGRID) [PMID 28514442]; MYO1D (IntAct/BioGRID) [PMID 28514442]; NHLRC2 (BioGRID) [PMID 30397336]; PCNA (IntAct) [PMID 26030842]; PLEKHG3 (IntAct/BioGRID) [PMID 28514442, 33961781]; PRKCB (BioGRID) [PMID 15090600]; PSMA3 (BioGRID) [PMID 30009671]; SCGB2A2 (IntAct/BioGRID) [PMID 25640309]; SCIN (IntAct/BioGRID) [PMID 28514442]; SNAI1 (IntAct/BioGRID) [PMID 25640309]; TAF1 (BIND) [PMID 12808131]; THRSP (IntAct/BioGRID) [PMID 25640309]; TMOD1 (IntAct/BioGRID) [PMID 28514442]; TMOD2 (IntAct/BioGRID) [PMID 28514442, 33961781]; U2AF2 (BioGRID) [PMID 26641092]; ZMYM6 (IntAct/BioGRID) [PMID 28514442, 33961781].